glutamate synthase (NADH) activity
Candida albicans SC5314, Gene Ontology annotations

Catalysis of the reaction: 2 L-glutamate + NAD+ = 2-oxoglutarate + L-glutamine + H+ + NADH.

Identifier: GO:0016040
Parent terms: is a glutamate synthase activity
Aspect: molecular function
Evidence codes: IBA biological aspect of ancestor

Genes annotated directly (1):
- GLT1 (glutamate synthase (NADH)): enables, IBA
